Organism: Homo sapiens
Source: Enrichr library PFOCR Pathways 2023
Set type: genes read from a pathway figure of a published paper
Resource: https://pfocr.wikipathways.org/

Genes (14):
- ACVR2A (activin A receptor type 2A)
- BMP6 (bone morphogenetic protein 6)
- BMPR2 (bone morphogenetic protein receptor type 2)
- ERFE (erythroferrone)
- HFE (homeostatic iron regulator)
- IL16 (interleukin 16)
- IL6 (interleukin 6)
- IL6R (interleukin 6 receptor)
- SMAD4 (SMAD family member 4)
- SMAD7 (SMAD family member 7)
- STAT3 (signal transducer and activator of transcription 3)
- TFR2 (transferrin receptor 2)
- TFRC (transferrin receptor)
- TMPRSS6 (transmembrane serine protease 6)

Gene list: PMC5706455 F4
Study: PMC5706455
